Set: agranulocytosis
Species: Homo sapiens
Database: Harmonizome dataset GAD Gene-Disease Associations
Set type: disease
Association: gene-disease associations curated from genetic association studies
Measurement: genetic association by data aggregation from genome-wide association and other genetic association studies

Genes (8):
CYBA, CYP2D6, HLA-A, HLA-B, HLA-DRB1, MPO, NQO2, UGT1A1
